# POU2F2 (POU class 2 homeobox 2)

Organism: Homo sapiens
Source: ChEA3 tissue library, heart
Content: genes co-expressed with the factor in samples of this tissue

Co-expressed genes (300):
CCNO SLC27A2 RSPH6A RP11-566K19.9 ZNF831 TUT1 UBXN1 TMEM101 KLHL6 TTC23 AFF3 HOXC6 TG AK9 PSMD10P3 HPS5 AFG3L2P1 RP11-434D2.9 RP11-76E16.2 PPIAP7 OR2Z1 CTD-2086L14.1 TATDN2P1 RAD51AP1P1 POU6F2
GPRASP1 HABP2 TMEM156 PRSS2 MUC6 NOX5 MUCL3 CDC50B TM4SF4 HSPA7 MTCL1 ARHGEF18 C1QTNF7 FBXO48 ZNF366 KBTBD11 IL17RB MYO16 MUTYH DEFA1 PRPH MYO1H DIP2C-AS1 LRRTM4 FAF1
SEC14L2 FAM174C C10orf90 RP11-466J24.1 DSC3 FERRY3 RTEL1-TNFRSF6B SH3PXD2B ST8SIA5 TGFB3 ERLIN2 C1GALT1P1 MAP3K13 SACK1F HDHD3 NEU3 CACNA1I ALOXE3 DNASE1 LARP7P3 NEK4 AP3M1 CFAP97 TICRR ANKRD13D
ADPRS ZCCHC3 SMG1P7 AC008072.1 AC110926.4 RP13-582O9.6 HEBP2 EFCAB12 PRSS59P PRPF3 TOR4A SESN3 ICAM5 RP11-506B6.5 CNGB1 U66059.29 PKD1 SNUPN PRSS22 CCDC144NL GOLGA6C DMWD MPPED2 METTL22 PSKH1
RP11-1212A22.4 APOBR OPN4 TTPAL ITGA4 ATAD3B DBT NADSYN1 RIPK1 ZNF671 MARCHF4 SMARCAL1 FAM20A TTC6 DIO2 PRSS3 AGBL4 ACSM2B ACSM2A ADH1A SLC9A8 GOLGA6L4 REEP1 TAP2 CAPN10
TVP23B REXO1L6P RAG2 DMKN DTNA WWP2 STAB2 PPIAP25 MICALL1 CYP3A5 RP11-5P22.1 FOXA2 ZBTB46 HLF UTP11 TBCK MTF1 PCGF1 WFDC1 WDR3 PLCB2 DNAJC1 SCARA3 GABBR2 OTUD7B
LGI4 SEMA7A GTF2F1 FHOD1 NSD1 AKIRIN2 CIRSR PKHD1L1 ALG1L1P ZNF605 GTF2E2 MYO10 XAF1 RASEF SASH1 CYP17A1 AC087499.5 DUT SPOCK2 INTS7 HSBP1 RPGR AKR1C1 PKD1P6 FAM228B
E2F7 ERCC6 KRT8P46 CLEC16A GTPBP1 EDC4 WDR72 RIC3 KEAP1 ZMIZ2 CHST14 DIP2A SALL4P5 ADCY4 AKNA VPS53 UVRAG KLHL25 TRAPPC4 MRPS5 ZC3H13 FKBP1A ALOX12 ZNF280D TINCR
MGST1 BMP1 CDK16 LRRC8C IDH3B NAV2 BCL9L HNRNPL FGFR2 STK31 CPVL PLEKHA1 AGPAT3 EIF3B ZNF142 EPN1 LONP1 RP11-505K9.4 RBM6 TRIM8 PTCH1 RP11-124L9.2 GRID2 SETD5 ARID1B
H3-3B BAZ2A ABCA9 ENSA ITPRID2 SLC6A6 SLC5A1 RAB3IP HECA COL4A6 TENM2 HHLA1 DLK1 GTF2IP4 NFAT5 FOXD1 RPSAP52 CCNL1 RP11-334L9.1 RPL23AP75 KRT8P42 KRT83 KRT8P21 SLC25A1P1 AC009120.8
KRT8P34 VN1R64P OR2T34 GPR32 HDGFL1 OR10G9 HOXA11 RP11-510M2.4 MUCL1 BANK1 FAM170A DBX1 SYCN KRT8P13 CALHM4 RP11-209D20.2 GOLM2P1 CYP4F22 KRT8P37 FEN1P1 RP11-578F21.4 MARK2P17 OR2T3 RP11-359P18.7 OR5M7P
RP11-146F11.3 FKBP1C HSPA8P5 AMER2 DRC1 NMUR2 AC018442.1 COL6A5 WNT4 WDR87 GLRA4 MCHR1 RP11-482L11.1 GPR88 KRT8P50 TRPM8 RP11-713H12.2 MIA2 RP4-673D20.3 ESPNL SLC7A4 SH2D4B OSM GP1BA RGSL1
